Organism: Xenopus tropicalis
Source: Gene Ontology annotations
Aspect: biological process
Evidence codes: IBA biological aspect of ancestor; ISS sequence or structural similarity

Genes annotated directly (4):
- zbtb40 (zinc finger and BTB domain containing 40): involved in, IBA
- has1 (hyaluronan synthase 1): acts upstream of or within, ISS | involved in, IBA
- has2 (hyaluronan synthase 2): involved in, IBA
- has-rs: involved in, IBA

Further genes annotated to more specific terms (12):
efemp2, fbln5, lamb1, lamb3, lamb4, LOC100488177, LOC100488486, LOC100494394, mfap4.2, ntn4, pxdn, XB5969698

GO term: extracellular matrix assembly
The aggregation, arrangement and bonding together of the extracellular matrix.
Identifier: GO:0085029
Parent terms: is a cellular component assembly; is a extracellular matrix organization
Child terms with annotated genes: elastic fiber assembly (5); basement membrane assembly (7)
